Gene list: BLVRA
Species: Homo sapiens
Database: Harmonizome dataset Pathway Commons Protein-Protein Interactions
Description: biliverdin reductase A. The protein encoded by this gene belongs to the biliverdin reductase family, members of which catalyze the conversion of biliverdin to bilirubin in the presence of NADPH or NADH. Mutations in this gene are associated with hyperbiliverdinemia. Alternatively spliced transcript variants have been found for this gene. [provided by RefSeq, Dec 2011] (NCBI Entrez Gene Database, 644)
Link: http://www.ncbi.nlm.nih.gov/gene/644
Set type: interacting protein
Association: protein-protein associations from low-throughput or high-throughput protein-protein interaction data
Measurement: association by data aggregation

Genes (8):
MAPK1, PRKCB, SUMO2, UBC, SUMO1, INSR, MAP2K1, MAPK3
